Transcription factor: Hmgn3 (high mobility group nucleosomal binding domain 3)
Species: Mus musculus
Database: TFLink, small- and large-scale evidence

Targets (1):
- Slc2a2 (solute carrier family 2 (facilitated glucose transporter), member 2)
